Organism: Mus musculus
Source: miEAA, miRTarBase mature

microRNAs (1):
- mmu-let-7b-5p

microRNA set: Serf2
